# congenital cerebellar ataxia due to RNU12 mutation

Organism: Homo sapiens
Source: GenCC gene-disease validity submissions

Genes (1):
- RNU12 (RNA, U12 small nuclear): supportive (autosomal recessive, Orphanet) PMID:27863452

Identifier: MONDO:0033717
